PMC3131208__F4
Homo sapiens, Harmonizome dataset PFOCR Pathway Figure Associations 2024

NFKB signaling pathways (Pathway Figure Optical Character Recognition, )

Study: PMC3131208
Link: https://pfocr.wikipathways.org/figures/PMC3131208__F4.html
Set type: pathway
Association: protein-pathway associations extracted from figures in published literature
Measurement: association by literature curation

Genes (11):
- BCL10 (BCL10 immune signaling adaptor)
- BCR (BCR activator of RhoGEF and GTPase)
- CD40 (CD40 molecule)
- LTBR (lymphotoxin beta receptor)
- RELA (RELA proto-oncogene, NF-kB subunit)
- RELB (RELB proto-oncogene, NF-kB subunit)
- TAB1 (TGF-beta activated kinase 1 (MAP3K7) binding protein 1)
- TAB2 (TGF-beta activated kinase 1 (MAP3K7) binding protein 2)
- TRAF2 (TNF receptor associated factor 2)
- TRAF3 (TNF receptor associated factor 3)
- TRAF6 (TNF receptor associated factor 6)
